Cladosporium cladosporioides: curated Gene Ontology annotations
Source: UniProt-GOA
Evidence codes: ISS sequence or structural similarity

lysine-tRNA ligase activity (molecular function, GO:0004824)
- cla4 (Lysine--tRNA ligase cla4): enables, ISS
